# Aluminium overload

Organism: Homo sapiens
Source: DisGeNET, all sources
Class: Disease or Syndrome

Score below 0.1, mostly text-mined (10):
- ALOX5 (arachidonate 5-lipoxygenase)
- BDNF (brain derived neurotrophic factor)
- MT-CO2 (mitochondrially encoded cytochrome c oxidase II)
- PIK3CA (phosphatidylinositol-4,5-bisphosphate 3-kinase catalytic subunit alpha)
- PIK3CB (phosphatidylinositol-4,5-bisphosphate 3-kinase catalytic subunit beta)
- PIK3CD (phosphatidylinositol-4,5-bisphosphate 3-kinase catalytic subunit delta)
- PIK3CG (phosphatidylinositol-4,5-bisphosphate 3-kinase catalytic subunit gamma)
- PTGS2 (prostaglandin-endoperoxide synthase 2)
- CYSLTR1 (cysteinyl leukotriene receptor 1)
- MTCO2P12 (MT-CO2 pseudogene 12)

UMLS: C3495831
